# response to arsenic-containing substance

Organism: Homo sapiens
Source: Harmonizome dataset GO Biological Process Annotations 2015
Set type: biological process

Any process that results in a change in state or activity of a cell or an organism (in terms of movement, secretion, enzyme production, gene expression, etc.) as a result of an arsenic stimulus from compounds containing arsenic, including arsenates, arsenites, and arsenides. (Gene Ontology, GO_0046685)

Genes (21):
ABCC2, CDKN1A, CPEB2, CPOX, CYP1A1, DDX3X, FECH, GCLC, GSTO1, GSTO2, HMOX1, MKNK2, PPIF, PTEN, RBM4, RNF4, SERPINF1, SRRT, TNFRSF11B, UROS, ZFAND2A

Link: http://amigo.geneontology.org/amigo/term/GO:0046685
